# Altitude Hypoxia

Organism: Homo sapiens
Source: DisGeNET, all sources
Class: Disease or Syndrome

Score below 0.1, mostly text-mined (14):
- EPAS1 (endothelial PAS domain protein 1)
- HIF1A (hypoxia inducible factor 1 subunit alpha)
- DSG3 (desmoglein 3)
- HSPA4 (heat shock protein family A (Hsp70) member 4)
- MT-CO2 (mitochondrially encoded cytochrome c oxidase II)
- PPARA (peroxisome proliferator activated receptor alpha)
- PRKG1 (protein kinase cGMP-dependent 1)
- PTGS2 (prostaglandin-endoperoxide synthase 2)
- PTPN1 (protein tyrosine phosphatase non-receptor type 1)
- SETD2 (SET domain containing 2, histone lysine methyltransferase)
- ANGPTL4 (angiopoietin like 4)
- EGLN1 (egl-9 family hypoxia inducible factor 1)
- MIR210 (microRNA 210)
- MTCO2P12 (MT-CO2 pseudogene 12)

UMLS: C4045968
